Ferroptosis drivers, FerrDb: gene and evidence
Organism: Homo sapiens

MIR770: MiR-770-5p promoted ferroptosis in model of DN [MIR770 inhibits  SOX2, SOX2 promotes SLC7A11, SLC7A11 inhibits Ferroptosis; validated; PMID 36153434]
ETHE1: Depletion of ETHE1 lowered ferroptosis sensitivity, whereas its overexpression  increased ferroptosis sensitivity  [ETHE1 promotes Ferroptosis; validated; PMID 36109647]
SOCS2: SOCS2 positively related to ferroptosis [SOCS2 inhibits SLC7A11, SLC7A11 inhibits Ferroptosis; validated; PMID 35995846] Upregulation of SOCS2 induced ferroptosis in pancreatic cancer cells [SOCS2 promotes Ferroptosis; validated; PMID 36735705] Upregulation of SOCS2 promotes ferroptosis of gefitinib-resistant NSCLC [SOCS2 promotes Ferroptosis; validated; PMID 39089636]
ANO1: Mechanistically, TMEM16A interacted with glutathione peroxidase 4 (GPX4) to induce its ubiquitination and degradation, thereby enhancing ferroptosis [ANO1 inhibits GPX4, GPX4 inhibits  Ferroptosis; validated; PMID 36572666] Meanwhile, TMEM16A deficiency also inhibited endoplasmic reticulum (ER) stress and ferroptosis in AT2 cells from LPS-treated mice [ANO1 promotes PTGS2, PTGS2 promotes Ferroptosis, ANO1 inhibits GPX4, GPX4 inhibits Ferroptosis; validated; PMID 37976603]
UHRF1: Taken together, UHRF1 promotes ferroptosis by recruiting DNMT1 to Gpx4 and Fsp1 genes, thereby leading to de novo DNA methylation in their promoter regions when AEC2s cells are stimulated [UHRF1 promotes DNMT1, DNMT1 inhibits GPX4, GPX4 inhibits Ferroptosis, DNMT1 inhibits FSP1, FSP1 inhibits Ferroptosis; validated; PMID 36566325]
NTRK2: The TrkB inhibitor, GNF-5837, abolished ferroptosis in mature primary cortical neurons, but other modulators had no effectin microglia [NTRK2 promotes Ferroptosis; validated; PMID 36555849]
SCARA5: SCARA5 induces ferroptosis in vivo [SCARA5 promotes Ferroptosis; validated; PMID 36513999]
HMGCL: In summary, our results showed that HMGCL increased vulnerabilities of sorafenib and induced autophagy-independent ferroptosis [HMGCL promotes DPP4, DPP4 promotes Ferroptosis; validated; PMID 36508088]
SQSTM1: Extracellular SQSTM1 exacerbates acute pancreatitis by activating autophagy-dependent ferroptosis [SQSTM1 promotes ACSL4,  ACSL4 promotes Ferroptosis; validated; PMID 36426912] SQSTM1-, HMOX1-, and PTGS2-knockdown reduces nicotine-induced ferroptosis and injury in HUVECs [SQSTM1 promotes Ferroptosis; validated; PMID 39719169]
HDLBP: HDLBP inhibits the ferroptosis vulnerability of HCC by stabilizing LncFAL [HDLBP promotes LncFAL, LncFAL inhibits FSP1, FSP1 inhibits Ferroptosis; validated; PMID 36423520]
TILRLS: In summary, Lnc-TC/miR-142-5p/CUL4B signaling axis promoted cell ferroptosis to participate in benzene hematotoxicity, and was a potential biomarker for risk screening and health surveillance of benzene-exposed workers [TILRLS inhibits miR-142-5p, miR-142-5p inhibits CUL4B, CUL4B inhibits GPX4, GPX4 inhibits Ferroptosis; validated; PMID 36272464]
FBXO31: FBXO31 sensitizes cancer stem cells-like cells to cisplatin by promoting ferroptosis and facilitating proteasomal degradation of GPX4 in cholangiocarcinoma [FBXO31 inhibits GPX4, GPX4 inhibits Ferroptosis; validated; PMID 36269678]
CircRNA-ST6GALNAC6: CircST6GALNAC6 inhibits HSPB1 and promotes cell ferroptosis by blocking the phosphorylation site (Ser-15) of HSBP1 and activating the P38 MAPK signaling pathway [CircRNA-ST6GALNAC6 inhibits HSPB1, HSPB1 inhibits (P38 MAPK), (P38 MAPK) promotes Ferroptosis; validated; PMID 35945269]
MEN1: MEN1 promotes ferroptosis by inhibiting mTOR-SCD1 axis in pancreatic neuroendocrine tumors [MEN1 inhibits (mTOR/SCD1), (mTOR/SCD1) inhibits Ferroptosis; validated; PMID 36604142]
COX7A1: COX7A1 enhances the sensitivity of NSCLC cells to the ferroptosis induced by cysteine deprivation [COX7A1 promotes Ferroptosis; validated; PMID 36418320]
TNF: Mechanistically, TNF-α induced ferroptosis by inhibiting GPX4 transcription through upregulating IRF1 in RTECs [TNF promotes IRF1, IRF1 inhibits GPX4, GPX4 inhibits Ferroptosis; validated; PMID 36356714] TNF-α ablation decreases neuroinflammation and ferroptosis [TNF promotes Ferroptosis; validated; PMID 39281475]
SPATA2: Knocked down of SPATA2 notably reduced doxorubicin-induced cardiomyocyte injury concomitant with the attenuated ferritinophagy and the decreased ferroptosis [SPATA2 promotes CYLD; CYLD promotes NCOA4, NCOA4 promotes Ferroptosis; validated; PMID 36195186]
KMT2B: Downregulation of KMT2B attenuates H/R-induced cardiomyocyte injury and ferroptosis [KMT2B promotes (TNF-α/RFK/NOX2), (TNF-α/RFK/NOX2) promotes Ferroptosis; validated; PMID 36162497]
CX3CL1: CX3CL1 promotes cell sensitivity to ferroptosis and is associated with the tumor microenvironment in clear cell renal cell carcinoma [CX3CL1 promotes Ferroptosis; validated; PMID 36397015] CX3CL1 deficiency alleviated cisplatin-induced mouse kidney ferroptosis [CX3CL1 inhibits HIF1A, HIF1A promotes HO-1, HO-1 inhibits Ferroptosis; validated; PMID 37875838]
FOXO3: Silencing FOXO3 attenuated ICH-induced neuronal ferroptosis via down-regulating NOX4 transcription levels, thus ameliorating post-ICH brain damage [FOXO3 promotes NOX4, NOX4 promotes Ferroptosis; validated; PMID 36380623]
CD38: CD38 high expression increases ferroptosis susceptibility via DHFR reduction [CD38 inhibits DHFR, DHFR inhibits Ferroptosis; validated; PMID 36351893]
IRF7: Overall, IRF7 upregulated SLC11A2 transcription by inhibiting miR-375-3p expression, thereby prompting ferroptosis of colonic ECs and UC progression in DSS-treated mice [IRF7 inhibits miR-375-3p, miR-375-3p inhibits SLC11A2, SLC11A2 promotes Ferroptosis; validated; PMID 36336986] In summary, Irf7 can activate the expression of Srg3 by transcription, thereby increasing the activity of the NF-κB signaling pathway, activating ferroptosis in lung epithelial cells, promoting M1 macrophage polarization, and exacerbating the symptoms of acute lung injury in sepsis [IRF7 promotes Srg3, Srg3 promotes NF-kB, NK-kB promotes Ferroptosis; validated; PMID 37946128] More importantly, the silencing of IRF7 inhibited ferroptosis and M1 polarization in LPS-stimulated RAW264.7 cells by downregulating LCN2 [IRF7 promotes Ferroptosis; validated; PMID 39738844]
A2M-AS1: A2M-AS1 promoted ferroptosis of the pancreatic cancer cells [A2M-AS1 promotes Ferroptosis; validated; PMID 35920801]
H3C1: In addition, histone H3 could induce ferroptosis in RAW264.7 macrophages with increased level of Fe2+ and ROS and decreased levels of GPX4 and GSH [H3C1 promotes Ferroptosis; deduced; PMID 36226351]
H3C2: In addition, histone H3 could induce ferroptosis in RAW264.7 macrophages with increased level of Fe2+ and ROS and decreased levels of GPX4 and GSH [H3C2 promotes Ferroptosis; deduced; PMID 36226351]
